Organism: Homo sapiens
Source: Gene Ontology annotations
Aspect: biological process
Evidence codes: IBA biological aspect of ancestor; IDA direct assay; ISS sequence or structural similarity; TAS traceable author statement

Genes annotated directly (5):
- ABCA2 (ATP binding cassette subfamily A member 2): involved in, ISS
- ENPP7 (ectonucleotide pyrophosphatase/phosphodiesterase 7): involved in, IDA PMID:12671034; IDA PMID:12885774; IDA PMID:28292932
- SMPD1: involved in, TAS PMID:7670466
- SMPD2: involved in, IBA
- SMPD3: involved in, ISS; IBA

Further genes annotated to more specific terms (19):
CERS4, OSBP, DEGS1, KDSR, PSAP, SGMS1, SMPDL3B, VAPA, CERS1, CERT1, ABCA8, CERS5, SPTLC2, SPTLC1, SAMD8, ASAH1, SMPD4, SPTSSA, SGMS2

GO term: sphingomyelin metabolic process
The chemical reactions and pathways involving sphingomyelin, N-acyl-4-sphingenyl-1-O-phosphorylcholine, any of a class of phospholipids in which the amino group of sphingosine is in amide linkage with one of several fatty acids, while the terminal hydroxyl group of sphingosine is esterified to phosphorylcholine.
Identifier: GO:0006684
Synonyms: sphingomyelin metabolism
Parent terms: is a phospholipid metabolic process; is a sphingolipid metabolic process
Child terms with annotated genes: sphingomyelin catabolic process (7); sphingomyelin biosynthetic process (15)
